Gene list: PMC8168470-Table 5.xlsx-Casp-4 GSDMD up-GSE116347-spleenMC38
Species: Homo sapiens
Database: Enrichr library Rummagene signatures
Study: PMC8168470, GSE116347
Set type: gene sets mined from supplementary tables of open-access papers
Resource: https://rummagene.com/

Labelled up (45):
ALDOC ANXA2 ANXA2P2 ANXA4 CAPG CASP1 CASP3 CNPY2 COMT CSF1 DNPH1 ECM1 EEA1 ELOB ETFB FABP5 FABP5P3 FAS FGL2 GALM GBP1 GBP2 GBP3 GGH GRN
GSTO1 HSPB1 ICAM1 IL18 LDHB LMNA LPXN LXN LYN NAGA NCF4 NENF NRP1 OPTN PPIL1 PTMS RENBP RHOC SRC TGM2
